Organism: Homo sapiens
Source: Enrichr library PFOCR Pathways 2023
Set type: genes read from a pathway figure of a published paper
Resource: https://pfocr.wikipathways.org/

Genes (9):
- BAX (BCL2 associated X, apoptosis regulator)
- BCL2 (BCL2 apoptosis regulator)
- CDH1 (cadherin 1)
- MTOR (mechanistic target of rapamycin kinase)
- PKD1 (polycystin 1, transient receptor potential channel interacting)
- PTRH2 (peptidyl-tRNA hydrolase 2)
- RPS6 (ribosomal protein S6)
- TLE1 (TLE family member 1, transcriptional corepressor)
- TLE5 (TLE family member 5, transcriptional modulator)

Gene set: PMC7661711 F2
Study: PMC7661711
